# positive regulation of platelet aggregation

Organism: Canis lupus familiaris
Source: Gene Ontology annotations
Aspect: biological process
Evidence codes: IBA biological aspect of ancestor; IEA electronic annotation; ISS sequence or structural similarity

Any process that activates or increases the frequency, rate or extent of platelet aggregation. Platelet aggregation is the adhesion of one platelet to one or more other platelets via adhesion molecules.

Genes annotated directly (4):
- EMILIN2 (elastin microfibril interfacer 2): involved in, IBA; IEA
- PDPN (podoplanin): involved in, IEA; ISS; IBA
- MMRN1 (multimerin 1): involved in, IEA
- CTSG (cathepsin G): involved in, IEA

Identifier: GO:1901731
Synonyms: positive regulation of blood platelet aggregation; up regulation of blood platelet aggregation; up regulation of platelet aggregation; up-regulation of blood platelet aggregation; up-regulation of platelet aggregation; upregulation of blood platelet aggregation
Parent terms: is a positive regulation of homotypic cell-cell adhesion; is a regulation of platelet aggregation
Regulates: positively regulates platelet aggregation
